microRNA set: psoriasis
Species: Mus musculus
Database: miEAA, MNDR mature

microRNAs (2):
- mmu-miR-146a-5p
- mmu-miR-31-5p
